oxidizedldl
Homo sapiens, Harmonizome dataset GeneRIF Biological Term Annotations

Set type: biological term
Association: gene-biological term associations from literature-supported statements describing functions of genes
Measurement: association by literature curation

Genes (9):
NFKB1, ABCA1, JUN, LDLR, CDH5, PON1, GPR119, EDN1, PECAM1
